Transcription factor: DMRTC2 (DMRT like family C2)
Species: Homo sapiens
Database: ChEA3 tissue library, all tissues
Content: genes co-expressed with the factor in samples of this tissue

Co-expressed genes (300):
SLC25A31, C18orf63, TSPYL6, DDX4, ALG13, AC004381.6, STK31, PHF8, TEX13D, DCAF4L1, SPO11, HERC5, FKBP6, SPATA22, DZIP3, SMC1B, RAD51AP2, SLC4A9, ZCWPW1, BNC1, CH507-216K13.1, ZNF541, MAJIN, INCA1, CCDC73,
DMRTB1, TDRD9, HORMAD2, CCDC172, MAEL, PAN2, SYCP1, CAMSAP1, PTK2, SYCP3, C5orf47, DAZL, RP11-34P13.15, ZNF318, PARP6, JADE3, SYCE1, PRR20C, MORC1, RP11-603B24.2, KASH5, CHCT1, SYCP2, HOXD1, TDRD5,
MATR3, UBE2Q1, PLEKHG4, TEX14, RBM46, C14orf39, MEIKIN, EIF5, TRAPPC8, TDRD10, AP004290.1, TESMIN, IQCB1, RIBC2, TEX12, TOPAZ1, MAGEB16, ANKRD26P1, PAGE2B, DPEP3, MOV10L1, HORMAD1, RBMXL2, STAG3, CCNB3,
WASF1, OVOL3, RNF113B, HDAC6, PSMA8, USP6, CDRT15P14, SLC6A10P, CCDC117, LLNLF-173C4.2, RP11-123C5.5, HNRNPH1P3, RPS4XP5, KRIT1, PSMD10, TP53TG3B, AF241726.2, ANKRD7, CTB-179I1.1, TSC22D2, AC093642.5, CTD-2200P10.1, TDRD6, KCNV2, SLC25A3P1,
SPMIP3, ANHX, FAM228A, CHIA, EIF4G3, MSH5-SAPCD1, RP11-574M7.1, DCLK3, RP11-34P1.4, RP3-455J7.3, NKX2-4, PAK1, PRR11, URI1, ASZ1, CDC16, RP11-552O4.2, HERC2P4, RP11-586E1.1, HDGFL1, CYP46A1, MEIOB, ATXN2, HSPA1L, CDK13,
SHCBP1L, MAP7D2, RPL7L1P5, DCAF4L2, MSH5, SPDYA, CDK11B, RP11-763B22.7, MEIOC, MGAT4D, GYG1, RP11-242D8.3, KRT8P30, IFNL1, RPL23AP4, SOX30, HENMT1, INTS4P1, AF196972.3, SPG7, SLC4A1AP, USP9X, NCOA1, RNF212B, IQCF3,
TEX30, RP11-91P24.1, AC133551.1, TEX11, ALDH1A2, CXADRP3, RNF17, DDX39A, FBXW7, MED14, ADAM32, EZHIP, ADAD1, PNLDC1, TRAPPC3L, AC136612.1, ILKAP, RP11-504P24.3, TRAF2, UIMC1, PHACTR2P1, CEP192, DNAH8, RP11-87C12.2, TRIP12,
CHAF1A, ODAD3, MLLT10P2, NUP210L, GPBP1, RP1-190J20.2, CCDC83, PYDC1, CUL3, POLN, CCDC87, PXT1, ANKRD31, NIPBL, RP11-154P18.2, HERC2P2, SZT2, MAGEB2, DNAJA4, GPHA2, ARIH2, CATSPERE, AXDND1, RP11-81A22.5, SCML2,
FAM50B, PHTF1, COG6, IFT122, ESCO2, FBXO15, CTD-2021A8.2, NCKAP1, FAM9C, HOMER2P1, BUB1, HERC2P3, OSBP, RP11-749H20.3, TSPAN16, PDE6G, RP11-64D22.1, COL6A4P2, VCX3B, RP11-719K4.3, ASB4, TRBV19, AC092066.6, CCDC150, ALKBH5,
RNF215, SLCO6A1, DUSP22, CAPRIN2, CXADRP2, TDRD15, MTOR, KAT14, TP53TG3F, HSF2, REC114, ZPBP2, SPMIP4, TP53TG3, LUZP4, PHF13, LINC00933, SUGP2, TRIM42, TEX19, CENPI, AC136616.1, SETD2, DNAAF9, AGAP6,
HROB, WFDC11, SUGT1P3, MSL1, MFF, NUTM1, SPATA31A5, TRIM50, CGB2, MEI1, RP4-665N4.4, HFM1, RP1-7G5.5, KCNE2, YTHDF2, TAF4B, M1AP, NT5DC2, SLC9A5, IGSF5, HSPA4L, NUDT9, COX8C, GTF2A1L, RBBP7,
FIGLA, LRRIQ3, PDCD2L, ZNF473, DMRT3, RPA4, FIP1L1, SOHLH1, FGF23, UTP18, SIAH1, EPB41L5, ZNF726, AC013470.8, RP11-652G5.1, TRMT1L, GUSBP6, SSMEM1, EID3, CPM, COL17A1, CTD-2021A8.3, GTF3C3, ZNF346, RAB41
